Organism: Homo sapiens
Source: Enrichr library COVID-19 Related Gene Sets 2021
Set type: gene sets from coronavirus studies: infection signatures, host interactors and screen hits
Resource: https://maayanlab.cloud/covid19/

Genes (343):
TMEM131, MGA, NCAPH2, FAM53C, DDX42, PI4KA, PBK, BCLAF1, EHMT2, GSK3B, RBL1, ZHX3, LNPK, PPP1R14A, PHRF1, NBN, SF3B2, AUTS2, RPS6KB1, EIF4ENIF1, REEP4, MPRIP, HECTD1, ZEB1, LARP1,
RELCH, CEP170, RBL2, STK11IP, NUP153, CDC6, ZC3HAV1, RAF1, USP15, MBD4, TNS3, PCYT1B, RIF1, PANK2, SEMA6A, ZYX, CCDC8, ARHGAP5, GPATCH2L, ZC3H18, TP53, STRIP1, ARGLU1, ZNHIT2, PAK2,
NONO, H1-3, ARHGEF2, NCBP3, PROSER2, YAP1, SRBD1, SACK1H, ARHGAP31, PMS2, GPS1, ZNF609, TNFAIP3, HABP4, C2CD2L, RPA1, MARCKS, PPHLN1, ZDHHC5, UNC13B, OSBPL11, SMTN, CLIP2, STAT3, PKP4,
RIPOR1, FRMD4A, CDK12, WAC, PTPN13, NCAPD2, PLEC, TBC1D9B, FOXK1, ERRFI1, BAG3, DCAF1, ZNF622, AHSG, BMPR2, CHD1, UBE2J1, TBC1D1, CRYBG1, SCAMP3, ABR, CDK14, AHNAK, RGS10, MYC,
ERBIN, SMAP2, MAP3K7, HNRNPU, PARP4, NEK9, SLAIN2, CCDC61, HMGA1, SCML2, MIA3, PCF11, HERC1, SYNPO, TASOR2, EML4, DENND4C, PRP4K, KHDRBS1, PRICKLE2, SNAP23, SLC4A4, ABL2, UCK2, SGTB,
MEPCE, PFKFB2, ABLIM1, PKP2, RHBDF2, DBNL, TPX2, NCOR2, CRTC3, NOLC1, PLEKHG3, GAB1, GEM, KANK2, CCDC88A, SLC4A7, ABL1, BAZ1B, ATL3, RALGAPB, JPT2, PPFIA3, MAGED2, DLG5, CCDC6,
MGMT, TSSC4, DOCK7, SYNM, PLK1, PHLDB1, ANKLE2, PUM1, MAPRE3, SRRM2, CAD, KIAA1217, ANAPC1, PCM1, APC, SHROOM2, SLC20A1, NEDD4L, PTBP3, CDK13, DBN1, SLTM, EPB41L2, ARID1B, CSDC2,
LMNA, CIT, MYO9B, TRIP12, NCAPH, NUFIP2, NUP107, PTPN14, ETV3, RBM17, CUL4B, BRD1, ID2, TCOF1, ZFAND3, AFDN, BIN1, YEATS2, LARP4, EP400, PLEKHA5, ARHGEF12, HDAC4, JCAD, HNRNPA3,
EIF4G3, SRRT, PHLDB2, THRAP3, FRMD8, BAZ1A, CDKN1A, CAMSAP2, FILIP1L, IRF2BPL, REPS1, STMN1, DYNC1LI1, MEF2A, MLF1, AKT1S1, NCOA1, CNOT2, ZC3H13, FAM76B, ZC3HC1, UCKL1, HCFC1, FNDC3B, TCF20,
BUB1, OPTN, MASTL, CCDC86, MAP7D3, ARID5B, H1-2, HDGFL2, CCDC9, EEF1D, SRRM1, CLASP2, MYCBP2, CBX8, VPS13D, CBY1, ZFP36L1, GIGYF1, RRP1B, KIF3B, MKI67, MICALL1, TOP2A, TSC2, ADD3,
SGTA, VIM, OSBPL10, HS1BP3, ATRIP, KLC2, MAP7D1, CAMSAP1, MVB12B, ZMYM2, AMBRA1, CPD, CRK, MAGI3, LUZP1, ELFN2, NEK1, PNISR, SON, SAMD4A, FAM53A, LARP4B, PRICKLE1, SOBP, RASSF8,
CNNM3, MED1, RIPOR3, WIZ, RBM25, RASAL2, DCLK1, RBM15, CDC23, TBC1D4, ACIN1, EPS15L1, CDYL, MTUS1, MFF, NAP1L4, CDC42SE1, PLEKHG4, MICAL3, NUCKS1, MITF, ARID1A, SH3RF1, PRRT3, DNTTIP2,
CEP170B, AKAP13, RANBP2, MTCL1, TERF2IP, MARK2, ATAD2, ELAVL1, CHAF1B, FMNL3, HAUS6, NKTR, HJURP, JUNB, RUNX1, AKAP10, ULK1, PRKDC, SPP1, LIMCH1, NCOR1, RALGAPA2, DTL, BUD13, BAG4,
MTA2, ZFC3H1, PTPRU, ATXN2L, MAP1S, SEC16A, ANLN, EIF4B, ALB, URI1, PSIP1, WDR91, ITPRID2, TNS1, ARHGEF39, AKAP11, GPRIN1, TRAFD1

Gene list: 347 proteins down-regualated at 8h in SARS-CoV-2 infected cells from Bouhaddou et al. 2020
